# pigment cell differentiation

Organism: Homo sapiens
Source: Gene Ontology annotations
Aspect: biological process
Evidence codes: IEA electronic annotation

The process in which a relatively unspecialized cell acquires the specialized features of a pigmented cell, such as a melanocyte.

Genes annotated directly (1):
- CD63 (CD63 molecule): involved in, IEA

Further genes annotated to more specific terms (24):
- BLOC1S5 (biogenesis of lysosomal organelles complex 1 subunit 5)
- USP13 (ubiquitin specific peptidase 13)
- AP3D1 (adaptor related protein complex 3 subunit delta 1)
- CITED1 (Cbp/p300 interacting transactivator with ED-rich tail 1)
- KIT (KIT proto-oncogene, receptor tyrosine kinase)
- MEF2C (myocyte enhancer factor 2C)
- SYT14P1 (synaptotagmin 14 pseudogene 1)
- ADAMTS9 (ADAM metallopeptidase with thrombospondin type 1 motif 9)
- RAB38 (RAB38, member RAS oncogene family)
- TYRP1 (tyrosinase related protein 1)
- AP1G1 (adaptor related protein complex 1 subunit gamma 1)
- OR51E2 (olfactory receptor family 51 subfamily E member 2)
- OCA2 (OCA2 melanosomal transmembrane protein)
- ENPP1 (ectonucleotide pyrophosphatase/phosphodiesterase 1)
- MITF (melanocyte inducing transcription factor)
- ADAMTS20 (ADAM metallopeptidase with thrombospondin type 1 motif 20)
- BLOC1S6 (biogenesis of lysosomal organelles complex 1 subunit 6)
- ANKRD27 (ankyrin repeat domain 27)
- EDNRB (endothelin receptor type B)
- AP1M1 (adaptor related protein complex 1 subunit mu 1)
- BLOC1S3 (biogenesis of lysosomal organelles complex 1 subunit 3)
- LRMDA (leucine rich melanocyte differentiation associated)
- MREG (melanoregulin)
- RAB32 (RAB32, member RAS oncogene family)

Identifier: GO:0050931
Synonyms: chromatophore differentiation; pigmented cell differentiation
Parent terms: is a cell differentiation; part of developmental pigmentation
Child terms with annotated genes: melanocyte differentiation (13); pigment granule maturation (11); pigment cell development (2)
